MLXIP (MLX interacting protein) (part 3 of 5)
Homo sapiens, GTRD 20.06

Method: at least one ChIP-seq meta-cluster of the factor in the promoter, -1000 to +100 bp from the transcription start site

Bound genes, continued:
ENSG00000267121, HSPA5-DT, MIR1286, RPL11, MRPS5, LRRC71, TMEM126B, CCPG1, HSPB2, ZBTB39, IARS1, ZNF528, FAM9B, ENSG00000277444, ZNF818P, ATP6V1D, TGOLN2, TTC1, ENSG00000256073, COIL, INTS6L, RORA-AS1, MACROD2, ETV2, SYNCRIP,
SNRPF, RRAS, AC091133.3, ENSG00000259088, LOC105377043, LOC389199, RNF213, MAPRE1, ING5, EIF6, CYP4V2, Z95114.4, ENSG00000280073, CLHC1, ZNF184, ADPRM, BMAL2, NOB1, GTF2H3, DHX30, TRMT2B, ZP3, USP22, ZNF503, MTF1,
DDO, TRIP10, MAP4K3-DT, RARA, STAM2, AL159972.1, METTL14-DT, ELOVL1, HMGCR, ORAI2, AL139383.1, ATN1, HSPA7, ARMH3, VAMP7, AF129408.1, PDCD7, OPN3, RTL8A, NELFE, FPGT-TNNI3K, ENSG00000273189, TUT7, RPS4XP16, ENSG00000280178,
ABCA11P, ENSG00000270177, SLC25A15, DNAH14, ENSG00000244619, HECTD3, CMBL, RPUSD4, MED13, H1-4, CASP6, RPP30, CAMKMT, RSPRY1, PTPRF, RPL9, AC147067.1, PDCL3, SLC43A2, CD83, HAUS5, YPEL3-DT, SAP30L, AL603840.1, ZGLP1,
LOC101929470, ENSG00000260889, RAB40C, NUDT16, ENSG00000267750, VKORC1L1, KDELR3, FBXO34-AS1, FBXO48, GPR107, WDR11-DT, PGAM1, ENSG00000223804, FN1, SOX13, YES1, FOCAD, LBX2, AC092295.1, LINC01844, DNAJC1, SSNA1, TMEM79, DDX23, ENSG00000280671,
LINC00629, CAPS2, GPR85, MICALL1, TMEM220-AS1, AHDC1, PLEKHO2, MYLK2, BAIAP3, RPN2, CD274, SLC4A8-AS1, AC018926.2, IL6ST, UBE2M, NKAPD1, MAPK1IP1L, GRK2, UPF2, ZNF37A, POLR1HASP, ENSG00000272410, CEP162, FTSJ1, SMG8,
NFIB, CCT6P1, WDFY3-AS2, SLC35A4, ANXA1, MIR99AHG, DDB1, TMEM131, ADRM1, ZC3H7B, EIF3H, SRPRB, ENSG00000141979, SHOC2, WNT9A, DCTN6-DT, AC072062.1, C19orf73, ANKRD33BP1, CTNNA1, AJUBA, SACK1G, ENSG00000261215, ZNF623, ENSG00000248278,
EXOC7, GAREM2, MOSPD2, DUSP13B, DMGDH, TJP2, AL121761.1, ZNF440, AC009320.1, OR56B1, FAM174A-DT, ENSG00000174495, DPP7, ENSG00000257097, AKR1B1, TGM5, EIF5, SMAD7, GSTM1, ZWINT, FBXO39, TWSG1-DT, PLCD3, SNRPF-DT, TNNT3,
AL157871.5, TNFSF18, TIGD1, LOXL4, ARHGEF2, EDRF1-DT, RBM27, KCNAB2, TRIM45, ENSG00000249786, SEPTIN2, C15orf61, ENSG00000264345, TUBB2A, ZCCHC10, STYXL1, EPS8L2, MIR3678, ENSG00000257489, ENSG00000256825, PALMD, TEX14, KIAA2012, BTF3L4, PTPRJ,
ENSG00000253582, SMARCC1, AC008406.3, SMG5, TMEM127, AL929472.3, PLOD1, RPL18AP3, POLR2J2, MPP3, LDLR, ENSG00000259867, LBR, PRR14L, NMD3, HEATR5A, LOC102723834, GMFG, CLNS1A, LINC02366, MYEOV, SLC39A7, GPSM1, KAT6A, PAFAH1B3,
CTSV, TRAP1, ENSG00000280744, ENSG00000249740, SOD2, DNASE1, SLMAP, ASB1, PLXNA2, CSNK1G2, TAF1A-AS1, AACS, KLHL25, FGFRL1, TSC22D2, GPRASP3, AC004241.4, ARL6, LOC105378933, ZNF189, ZNF324B, ING1, LRRC32, RHBDD3, MTARC1,
TAF1, MAFF, CTCF, HSD17B14, ATP13A1, ENSG00000223768, ZNF652-AS1, WDR45B, RUNX1T1, YWHAQ, SKIC8, MTMR12, OGFR, TMEM123, CREB5, LDLRAD4, ENSG00000256028, LHB, AC017006.1, IGF2BP1, ASS1, FKBP11, SLC7A6OS, ENSG00000253695, SSH3,
ENSG00000265008, SYNGAP1, CLCN2, ADAMTS6, ELOVL5, CYTH2, CSPP1, CCDC88C, ZMAT3, ENSG00000228917, ENSG00000238048, ENSG00000184220, HAUS1, PSMD3, TOP3A, AC010487.3, JKAMP, AC073263.2, ENSG00000273015, ZFYVE19, AL139280.1, LOC101928417, UBE2R2, ZBTB20, PNPLA8,
STK38L, ENSG00000232352, CSTBP1, KANSL3, ENSG00000269533, GPATCH4, AC074194.1, ID2-AS1, ENSG00000273184, TPM3, MLLT1, AC005332.1, SNORA50C, PFKFB3, MIATNB, RNA5SP40, LCLAT1, ERH, CERS2, FBXW11, ENSG00000223635, ABCA9, AC105345.1, ENSG00000268163, RRM2,
SHBG, EPS8L1, MAGEF1, RBPJ, FAM86HP, POLR2M, NPRL3, ACVRL1, AIP, SCYL2, C1orf21-DT, TWSG1, FBN1, SMAD5, MEMO1P4, FASTKD1, BCAT1, SCX, IFT46, LOC124907880, ZBTB11, ENSG00000259115, WBP2NL, PGAP4, GCSH,
LINC00921, NUP98, MEGF9, H2AC6, TADA1, AL359878.1, ENSG00000255513, ENSG00000262304, CHID1, AC022784.3, C19orf44, RSL24D1, NECTIN2, MBD5, DIS3L, COMMD6, WDR73, PRCP, BCAT2, CRCP, DYNC1I2, ENSG00000250644, RIPPLY2, VPS35L, TMT1B,
SAFB, MIR6782, LTA4H, AL031186.1, LINC01990, PRPF6, ENSG00000255236, RBM15B, RNF2, ABHD4, CCR5AS, SNX30, LOC122526780, SCN2A, RECQL4, HPS5, AAAS, PSENEN, SMIM29, ENSG00000212127, KCNQ1OT1, IKBKB-DT, SEC22C, EVI5L, INPP5K,
SPRY1, ZNF669, ENSG00000223458, TNFRSF13B, CENPF, THTPA, STRN4, CHKA, ARHGAP21, SYT2, LARP7, PELATON, GRAMD1A, TAB1, AL158152.2, ENSG00000263682, ZNF354A, AC099329.1, MCM4, AC009403.2, ANXA7, UGGT1, PPIF, MED15, CACYBP,
ENSG00000278896, SCRN2, IKZF2, TMX4, AP003119.3, ENSG00000255517, CRAT, TXLNA, OMA1, ENSG00000198106, C1orf74, CHMP1B, RPL24, OSCP1, POM121, WDR86-AS1, LINC01179, SMIM10L2B, SNORA16A, KAT6B, ARL5B, LOC101927793, CDC20, ABCG1, GLB1L,
FASTKD2, SAE1, SESN1, PIGF, C17orf58, RNU6-323P, E2F6, MSH6, CBX3P2, PRICKLE1, ENSG00000251131, ENSG00000225969, MBNL2, CPB1, XNDC1N, AC074011.1, ENSG00000253669, RIN2, PLEKHH1, MYO1E, ZNF526, ENSG00000279431, ENSG00000229204, MIR1302-3, PCBD2,
EPB41, SECISBP2, UBC, PRDX2, NTMT1, MMP2, TAF2, PPP1R14C, LDLRAD3, CFAP53, ENSG00000277602, FICD, RNA5SP531, FHIT, LOXL2, ADCY6-DT, CHMP7, CCN2, TEX30, JAG2, HCCS, CFAP99, PGM3, TTC28-AS1, MBNL1,
B4GALT7, TBC1D24, PHB1, NLRP1, FAM135A, MSMO1, LOC389602, WBP1, ECI2, ZNF304, AC233280.1, USP7, ENSG00000264148, MTG1, SMNDC1, PARL, DAZAP1, LOC100652758, HSPB1, TRIP11, SNORD43, ENSG00000253242, AKT3, TRAF5, HSPA2,
CEMP1, SNX21, EMC7, VPS33B, TSPAN12, PARP10, GK, TMPOP2, EMC4, MINDY1, KIFBP, ABCD1, TULP4, TCIM, SEPTIN8, SPIDR, AC064836.3, ADCY6, PAGR1, UQCC1, TSPAN15, WBP2, LIN54, LMF1, WASL-DT,
LOC100128362, NAB1, TEX26-AS2, ENSG00000256292, MARS1, MPC2, SYNE1, ENSG00000279140, ENSG00000227398, MTHFD2, HLTF, PPP1R12C, ENDOV, GNB1L, ENSG00000263020, MOSPD3, MOV10L1, DRG2, STK24, MTUS1, AC104662.2, UQCRBP2, FAM221B, ILF3, ENSG00000277108,
GPSM3, ZNF142, ZFP30, PMEL, SP100, HEXA, AF124730.1, AC026191.1, ENSG00000237166, MIR5587, LGR6, PLOD3, AC015726.2, KIF4A, SLC4A2, GPBP1L1, ZNF652, ISOC1, OTULIN-DT, USP42, MRPL54, SLC25A39, AC131254.2, MYO9B, ATP1B3,
TBK1, RWDD3-DT, AC078850.2, IPO5, PPM1K, ENSG00000257303, ANKRD1, LINC03052, LYRM7, PSD, ENSG00000256164, ENSG00000250762, RTN4R, RPSAP31, PTCD2, ZNF57, OSR2, DAPK1, TMEM208, PARS2, NRDE2, ARL14EP, AP003071.4, SEC23A, MYOF,
SHOC1, MT1X, STARD9, SULF2, EHD3, C17orf75, AMZ1, SLC66A3, RPL18, NFX1, TMEM18, ANO10, ATG4C, PBX1, ENSG00000221562, COPS8, MAN2A2, MRPL41, LAMA2, AC007601.2, ZNF527, RAB4A, SRRM2, ENSG00000257135, FANK1-AS1,
SMTN, H2BC11, LINC01638, RNF168, IARS2, TSPAN4, FXYD2, AK8, AC084346.1, ADAMTS10, SSH1, PGPEP1, ENSG00000185168, AC137590.2, MYH9, SCAMP4, PIN4, PLXNC1, MREG, PHKG1, KIAA1586, CCDC162P, POLR3GL, LOC100419928, CASK,
TRAF4, ZNF25, UCHL3, MRPS26, LZTR1, ATG12, GFUS, TRAPPC5, ENSG00000275386, CENPN, MIR212, FADS2, AC021491.1, EPB41L2, MIR3165, PHF13, ST8SIA1, ZNF850-DT, WBP11, UBAP1, AAR2, NCAM1, SLC16A6, Z93930.2, MALAT1,
ZNF22, MTPN, FKBP2, LSM4, AL139412.1, STAT3, ENSG00000243243, MIR760, LOC124909425, AC093911.1, MOCS1, RGS10, THBD, LYSMD1, TMBIM6, TPX2, TMEM253, ECH1, STX2, TBCEL, NECAB3, CANX, AC091062.1, ENSG00000237301, SPPL2B,
BTLA, ZMIZ1, ZC3H8, NCKAP5L, ACER2, ZNF805, SLC26A2, TNRC6B, ASRGL1, CST3, ATP6AP1-DT, ENSG00000227028, PHB2, GAA, POPDC1-AS1, DGKD, NCOA2, MIR154, ZW10, DCLRE1B, TNFAIP3, SEC24D, STOML2, SMIM14-DT, AC013451.2,
MAP2K5, RBM4, FOXJ3, ENSG00000260910, SRA1, CENATAC, GPRC5D-AS1, ENSG00000255872, LENG8, ENSG00000275198, PROCR, AL590787.1, DPP9, MECOM, H1-1, DYNC1LI2, ENSG00000259053, FAM66B, CCDC102B, RIOX1, CAVIN2, LINC00857, GAS6, AC005757.1, EDRF1,
PATZ1, IQUB, SREBF1, CANT1, ARHGEF7, TLN2, ING4, HDHD5, AC009133.2, HOXC13, CAPN1, FAM241A, ZNF622, MCTS1, RNU4ATAC16P, CHPF2, ENSG00000258982, ZNF484, PAF1, SIX1, ZNF542P, TARS1, SPOPL, RPL17-C18orf32, CEBPB-AS1,
TOMM6, COL4A4, SYNGR4, ENSG00000232807, ENSG00000169093, LOXL1-AS1, TMOD3, COPS6, NUTF2, ENSG00000180867, UTP6, LAPTM4A, TLR6, HSD11B2, SMC6, BAG3, ENSG00000281126, MBTPS1, MATN1-AS1, OAS3, BLCAP, BET1, EPC2, DDX41, ENSG00000234784,
TRIT1, WHR1, SENP2, SNX5, RPPH1, LETM2, PDXDC1, COX5B, ATF1, MROH8, GTF2H5, ALPL, RNGTT, GCLM, ZNF354B, MAPK14, AP004609.3, MIR132, EXOG, FRAT2, AC127002.2, ZBTB16, LOC124905067, CDC42, LINC02873,
USP5, RAD18, CHILL1, DEPP1, DNAAF5, TMEM132B, SLA, AC099343.2, ENSG00000228261, RAB11FIP4, ENSG00000225675, ADD1, AP5Z1, NFE2, ENSG00000251999, DNAJC2, IMP3, FBXL17, POLD3, ATAD3B, CUL2, ENSG00000227775, SLC30A7, SPMAP2L, ENSG00000244167,
NELFB, TTC9C, MTND1P15, NAF1, UBP1, RAB3GAP2, SLC9D1, GTF2F1, VPS25, KDM2A, AC020978.5, CHSY3, CCDC107, SERINC5, UBL5, SPCS3, NUFIP1, ATPAF1, TENM4-AS1, IFNGR2, PXT1, ADAM10, ANKRD11, MAGOH-DT, NRIP3,
CXXC1P1, ERVK3-1, RPL7L1, DEDD2, RGS20, RPP38, TIMM17A, MRFAP1L2, HACD2, AC104777.1, C22orf46P, ENSG00000231881, BRI3, ENSG00000229407, IFIT1, RNU6-993P, GSPT1, RRAGC, ARL2, RINT1, YOD1, MANEA-DT, SLC39A11, AP003396.3, TRIM56,
FSCN1, HSDL2, SRBD1, TMEM91, SKP2, ENSG00000279592, MGC16275, SCP2, ENSG00000259132, KPNB1, ENDOG, DCAF16, NR6A1, RAD54B, CHMP4A, TMEM47, CCSER2, AF181450.1, ISL2, SERPINE1, VMA21, ZNF778, AC017002.1, POLR2J4, RNU6-501P,
PTGER2, TSPYL2, IFI44L, CEP78, AC254633.1, CPEB1, AC242426.3, ENSG00000237276, ARL1, GOSR2, IFIT5, IFITM10, BUD13, ZMAT2, PIK3AP1, SERPINB7, ENSG00000244265, ENSG00000267480, LDB3, RPS10, KCTD3, CARS1, STMN3, RPS2P46, VCPIP1,
FUCA2, DCP1A, ENSG00000231471, GPATCH3, ENSG00000270330, DPYSL4, GALK1, RPP25L, ENSG00000227492, FLNC-AS1, KANK2, ENSG00000272146, AL121672.1, TSC22D1, DNAAF1, DDX1, MAX, ENSG00000279063, MRTO4, AL592466.1, KRAS, MYC, NCAPD2, MED17, SNTA1,
PRKACB, LINC02889, GALNT2, AC068418.1, MRS2, BBS7, ENSG00000274397, SLC22A5, AC118553.1, CDADC1, LETMD1, RNF220, LINC00184, ENSG00000260430, DDRGK1, STT3B, ZNF675, DSEL, EEF1AKMT3, ANO8, PTPRH, ENSG00000258981, E2F1, SPRED3, SRRT,
ENSG00000237753, LRCH4, HOOK3, ZMIZ2, SBSN, TFPT, ENSG00000233937, TOMM40, SPOCK1, AL049775.2, LINC00940, IL11, LINC02361, UBR2, GEMIN8, CALHM5, SYNJ2, DYRK1B, RPL23A, ENSG00000268858, AC114489.1, NSD3, GPKOW, LOC124900372, LOC117779438,
RNF227, COMMD3-BMI1, AL442128.2, KRT7, BOLA3, TUSC1, LINC02851, SNHG4, TRIM36, TFR2, PDS5A, TRAF3IP2-AS1, TXLNG, MAN1A2, PRDX5, RAPH1, YLPM1, ALDH9A1, AC073050.1, ENSG00000260219, HCFC2, VDAC2, NSMCE2, SNHG16, ENSG00000141858,
ATP7A, EME2, NUP205, PRKAA1, SRRM1P1, SMARCB1, ENSG00000225975, CATSPERG, CA2, ABHD18, ZNF783, HIST1H3C, ATP7B, ZNF475, XPO5, LOC124904535, ORC6, NFATC3, PRR12, LOC105371062, ATP11A, LSM14B, TLCD4-RWDD3, CSTF2, ZNF253,
ARHGEF12, HNRNPF, TMED1, LSM1, PREX1, EXOSC3, LIF, MAP9, LNC-LBCS, SLC3A2, PMP22, SIVA1, CCNC, SIPA1L3, ENSG00000224888, AK9, UQCRH, FCHSD2, KLHDC3, DLEU2, ENSG00000226756, PFKM, FRK, ANKRD40, CLYBL,
EPM2A-DT, FAAP20, SUCLA2-AS1, SNRNP48, AP4B1-AS1, DRC10, FUNDC1, DLST, ABHD8, STAM, PSAT1, AC005920.1, CUL4A, RNF115, RND3, PRSS27, WDR83, IQSEC2, ATP2A2, PPP2R1A, EPDR1, NACA3P, JAK1, UBE2T, AC139530.1,
MCM6, MGAT4B, ATP6V0C, TRAPPC8, GON4L, SLC6A6, ERBIN, CCNJ, VGF, DOP1B, ATP5MC1, CASP8AP2, P3H2, ZNF875, PPP4R3A, IFIT2, SH3GLB1, FAM86MP, STRADA, POLR2D, GNAI1, ENSG00000166848, TRIM41, PHETA1, CAB39,
YPEL3, ENSG00000234699, TEX264, COLGALT1, POLR1F, GNG2, ZSWIM1, LTBP1, NOCT, MAPKAPK2, RAD51AP1, ENSG00000229694, TMEM52, FDX2, SMG7, AC073896.4, MIR4512, ANKS6, SHROOM2, HELQ, EPHB3, ENSG00000253852, MARCHF5, ZNF583, RMND5B,
MNMIP1, CWF19L1, LOC124900285, RITA1, GPATCH2, ENSG00000279602, SNX27, KARS1, FBXO47, SAMM50, SLC9A6, RNF7, ENSG00000261423, TFAP4, SKA3, MOAP1, MRPL22, SOX5-AS1, KLHDC4, HSPB7, NIPSNAP2, ARHGAP28, ENSG00000111780, FGF14-IT1, ZNF585A,
CYP46A1, DCXR, ENSG00000151067, ZFYVE21, S100PBP, UXS1, LEMD3, ENSG00000258924, ENSG00000100101, DOCK11, UBE2G2, TRMT9B, LY6G5C, SMARCA2, ENSG00000176124, KRTAP2-3, MIR4733, AL050403.2, IPO9-AS1, AGTPBP1, AP001189.5, SLC35F2, ZNF155, MED20, PDE8A,
ZZZ3, UCHL1-DT, ENSG00000233255, RSL1D1, GNLY, TXNIP, NEXN, GSTO2, H3C10, TBCD, SOX15, MASTL, ENSG00000252139, RPL39, UQCC6, RPA2, RPS27A, RPS20P29, AC005972.3, PSMC1, RRP8, ZNF816-ZNF321P, BUD31, PDS5B, ENSG00000236347,
NAPB, MGST2, MAST3, ARL8B, ENSG00000260342, TMED7, AFF4, ABCF2, PABPC5, AC092720.1, METTL25, IQCH-AS1, ENSG00000260213, YKT6, NAPA, AC012313.7, SRCAP, ENSG00000259843, DNAJC3-DT, AC018362.1, TAF4B, SMC4, HNRNPK, CENPI, FLRT2,
ENSG00000267334, ENSG00000232848, GSTZ1, PDCD1LG2, ZNF655, KLF11, LYRM9, TK2, TRMT5, FAM50B, VGLL3, SF1, ZNF277, ENSG00000234569, ENSG00000236514, ENSG00000278451, ZNF451, ZSCAN9, NEDD4, CDKAL1, DET1, BEST1, MIEF2, ENSG00000280426, PLSCR4,
RIOK2, LRP3, RNF169, AL669970.2, ROBO3, AL662884.1, SSR2, MYBL2, TEC, NAMPT, WHAMMP4, PDZD11, TTC39C-AS1, ENSG00000214111, AKAP19, ENSG00000246451, ENSG00000230091, SLC6A11, LRPPRC, PATL2, ENSG00000229498, SRP19, GPR35, RIOK3, MIR1538,
ULBP2, HERC6, SLC68A1, LDAH, SCN1A, CHD9, SDHAF1, PTK6, PKDCC, ARSG, AFTPH, ZNF76, ATG7, CAMLG, CFAP184, TRIDDENT, AL844908.2, WDR1, HECTD2, AC018553.2, DGCR8, ABCB1, AL009181.1, MIR3155A, RIPK1,
MAFA, RNU4-73P, LOC730098, ZNF66, GBA1LP, ENSG00000267475, UTP23, ENSG00000278200, EDNRA, SELENOM, CTNNAL1, GNA13, ARK2N, URB2, SNHG29, SELENOS, ARHGAP35, MBD1, CCNJL, FRMD8, GTF2IP4, AC104506.1, MT-TY, TPCN2, TMEM222,
ENSG00000228350, RMRP, CLUL1, SLC1A3, UNG, CCDC92B, GRN, ZNF280C, IL17RD, MIR584, KIF9, ATP13A2, ENSG00000264057, ETFRF1, AL359706.1, SRD5A1, FAHD2A, CDK11B, CDC26, RPL39L, ENSG00000254854, DNM1L, AC026471.4, ERBB3, RALA,
LINC02762, PPP1R8, SRPX2, GARNL3, AC008063.2, ATP2A1, PTK7, UROS, ZBTB40, ENSG00000283580, AC026458.2, SLC35B3, TSN, DDX5, ENSG00000253125, ATP6V1F, LOC102723566, NEU3, SPACA5, PKP4, PPP1R21, ADAM12, FBLN5, KLHL28, FAM114A2,
RGS9BP, ENSG00000279320, SRP14, SLC35E1, HSPA13, TRIM9, ERRFI1, ZCCHC24, FLRT3, PKP1, DNAJA4, CEP250, H2AJ, TIMM13, LINC01589, LIPE, AC010319.5, GSTO1, KU-MEL-3, RSRC2, DNAJC16, FEM1B, MFSD8, VPS41, TPM1,
SERTAD3-AS1, INO80, AC128709.1, KIF13B, ZNF185, PAICS, OPTN, EOLA2, IK, YARS2, DNAJC27-AS1, CTXN2, SLCO2B1, AC016405.2, RASSF2, STAM-DT, PDE3A, GLB1, KLHL7, DDR2, SPRING1, SEMA3F, LOC124904544, MRM1, LINC01409,
PSMD6, PKN3, GABPA, ENSG00000267422, AP001437.1, CDC20B, NDUFAF4, GALM, ENSG00000268266, ABI2, GYG1, OLA1, TIMM29, LOC101928008, THAP7-AS1, IQGAP2, MAP4K2, ABHD16A, RNU6ATAC39P, ARHGAP18, MSI2, ALCAM, SLFN5, LINC02259, DNAI7,
SNHG31, NEXN-AS1, ALG11, REX1BD, Z99774.1, FIBP, ARL3, MT-TT, ENSG00000203804, KBTBD2, ECHDC1, GABARAPL2, MYL4, HSD17B11, SEPTIN7P9, EPAS1, SP3, VXN, AC115102.1, TLR1, ALKBH4, ZNF782, TET2, ARL5A, LRRC51,
RNU6-9, MAN2B1, SSBP3, SEPTIN3, SMG1P1, ENSG00000271857, CCNL1, TIMM10, MOB3B, PYCR2, C4orf51, COA1, ENSG00000238018, THBS3-AS1, SLC29A1, PLEKHA1, CMC1, EVA1B, LGI2, CLN5, TEDC2, POLQ, TRAF3, CALR, AC104532.2,
MED13L, IMMP1L, LINC02126, HYMAI, CCDC144CP, AC069209.1, CADM2, CCN4, MAD2L1, GCOM1, LINC02454, ZNF429, EFCAB13, ENSG00000275915, TBC1D23, RFWD3, NT5DC2, ATP5F1C, SPAG16, COL3A1, LSM11, AL590822.1, AL513314.2, FLJ30679, RAB1B,
ULK4, ZNF25-DT, FGFR2, MAP2K1, MIR6892, AMOTL2, GRHL3, ENSG00000233098, LRP6, C17orf114, TRIM16, YWHAG, ADAMTSL2, MTCH2, ABHD2, AC093843.1, ZDHHC18, CFAP58-DT, MTCL2, PLTP, EXTL1, IL20, SLC35A5, POMGNT1, GSTM2,
MDC1, PELP1, IVD, NPIPB2, ZBED8L, STIM2-AS1, TMEM71, TRNT1, ZNF772, ADIPOR1, IFT56, SHC1, ENSG00000255054, RAB7A, NDUFV2, GTF2I, SLC25A27, RHBDF2, LOC105378482, DMD, USP27X-DT, FAAP100, ENSG00000278966, LEPR, ELP4,
AC026471.5, DTL, LMTK2, ENSG00000274086, EIF4G1, ALG10, STK4-DT, ENSG00000164053, LAMTOR5-AS1, FPGT, NOTCH3, GABBR2, FAM167B, STAC2, HECW2, IRAK1BP1, TBC1D9, CTSC, USHBP1, TRNP1, CDKN2A, ZNF107, ENSG00000257839, TGFB1I1, GMPPA,
C11orf52, ZNF324, PELI3, ENSG00000260519, AC073283.2, AHCTF1, NFKBID, ENSG00000268643, JAKMIP1-DT, TTLL9, ENSG00000260549, CHD4, DKK2, GPT2, ENSG00000251535, RNF19B, UGP2, EIF1, LARP4B, UBE2A, LINC01600, BLVRB, AC080078.1, ENSG00000180385, ENSG00000247699,
CAND2, FBXO32, HAUS4, CHD8, ZNF18, INPP5F, ENSG00000253102, ENSG00000260742, OCIAD1, SNX15, ATRX, OGDH, TFIP11, PLEKHA3, OSTF1, ZNF844, TRIM71, WDR25, UCHL5, ZNF239, GALNT10, ARRDC4, TADA2A, SLC48A1, AC068580.1,
LDHA, MEAF6, SCAMP5, GOLGA1, AP000547.3, LYPLA1, KDM4B, AL136982.7, CD46, PGM2L1, ADGRB3, ARIH1, CREBL2, NOL9, FAM168B, CCDC71, SERAC1, MROH1, CLIP3, GLCCI1, DIS3, MIR153-1, UBXN7, ZNF785, VPS4A,
ENSG00000223478, GGPS1, HEXB, HSF4, RN7SL738P, ENSG00000279306, ATP2B4, CDC73, SDE2, FDXR, TMEM121B, MSRB1, KLF2, VSIG10, ZNF347, TRGV7, PKIB, AP5S1, ZNF598, MIR4458HG, SMPD4, FOXO1, PLAGL2, ZNF763, RPL36,
KREMEN1, MBOAT7, ZSCAN25, LINC01128, JMJD4, CARMIL1, USP37, DKC1, C14orf93, TSLIG3B, BOD1L1, INTS6L-AS1, LANCL1, ENSG00000224616, CENPP, GALE, QKI, BFAR, PHKG2, ENSG00000242073, ARMC2, WSB2, BRWD3, PPARGC1B, MAP3K12,
DUSP11, ARSA, USP4, TMEM147, MFAP5, LRCH3, JAKMIP2-AS1, LINC01895, ENSG00000227540, BDKRB1, JUNB, DOCK6, ITGB3, MRM3, GLIS1, DANCR, PPM1D, ENSG00000171570, PRMT7, OIP5-AS1, FAM117A, ENSG00000260404, ENSG00000271855, GTF2H1, ENSG00000223745,
IFI27L1, SNX18, EXOSC6, ABTB2, ENSG00000224579, C6orf120, RNU6-563P, EYA3, PDPR2P, PITPNM1, RBL2, USF2, MEN1, CDR2, NPTN, MTR, ENSG00000216331, ADAT2, CHAC2, PSRC1, ENSG00000260778, CFAP73, PSMG1, TRPM7, C1R,
PGP, PPP3CC, CATSPER1, IER5, AL360268.1, NOVA1-DT, AARS1, SLC25A19, KRT5, ENSG00000237854, TIMM50, GNPTG, AC104695.4, ATAD1, SEC14L1, MARVELD1, ZNF254, EMC10, MAJIN, AMIGO1, ENSG00000232787, RWDD1, TSEN34, CSGALNACT1, EIF1B,
PRKRA, TPM4, KIF21B, RTRAF, SCIRT, ZMYM6, MIR193BHG, PHACTR3, ERO1B, AIMP1, AXIN1, ENSG00000203706, PGLS-DT, TXNDC8, AC008438.2, ATG14, DNAAF10, YIPF5, HNRNPR, MORC4, LOC101928994, PROSER2, POLR3G, PRKAR2B, LARP6,
AIRIM, PDLIM4, SUSD6, RNF138, VPS52, INSIG2, SART3, CYCS, PRMT5-DT, LINC01275, ADK, DLGAP1-AS6, HSPH1, RAB8A, TUBG1, FZD8, ENTPD7, RNF24, LINC02029, TMED10, FBXL12, SIX4, APPBP2, NUDT19, CD2BP2,
DUBR, MFSD2A, MIR5087, CAMKK2, PFDN4, TTI2, BCCIP, DYRK2, HUS1, GPATCH2L, FZD3, UBE2J1, LINC01572, KIF27, PDXP, FGD6, ARRDC1, CFAP68, ENSG00000260874, NARF, BTG2-DT, GMCL1, AL139424.1, MIR22HG, HEY1,
SYPL1, ENSG00000257433, MYO6, LINC02284, MFN1, RNA5SP146, SHCBP1, SLC26A6, IFT81, RUFY3, EFTUD2, RGS17, AP1B1, LOC105375924, MICA, CD44, PPP4C, SRSF3, NPAS1, PNRC1, MTNAP1, CRLF3, RABAC1, ACSF3, ZNF839,
IFITM5, YY1AP1, CDK2, CBLN3, GAS5, LINC02381, ENSG00000206145, EFHC1, SNX8, YIPF1, TGM2, NINJ1, SPECC1L, METTL27, MSL1, NTHL1, WASHC2FP, MIR1-1HG, METTL17, ANAPC2, ZNF93, RN7SKP218, TIPIN, SLC60A1, TENM3,
STUB1, FNBP1, SBNO2, MED12L, KDM5A, ENSG00000218180, DENND4C, KTN1, CCDC142, RAPGEF6, CRLS1, SCARNA16, AC015802.4, EMILIN1, ENSG00000263873, RRN3P1, FN3K, ARRDC3, CNPPD1, LINC02863, SPECC1L-ADORA2A, CPNE1, PRKN, ZNF891, GSTM4,
ST3GAL3, JCHAIN, FKBP3, CPSF4, CYB5R1, PRDM10-DT, RGS5, ENSG00000253257, MAPK8IP2, XTBD1, SLC44A3, STAG1-DT, ENSG00000245750, ZNF649-AS1, AC016027.1, PRKD3, EMP3, IGSF9, PLXDC1, CTNNBL1, NUPR1, AC079834.2, NECTIN1-AS1, TRPC1, KRTCAP2,
HNRNPD, SHMT1, BLTP1, MUTYH, NRSN2-AS1, NOSIP, CHCT1, CPSF6, DYNC2I2, AL118558.3, CCDC57, CPLANE2, TAGLN2, LRRC37B, MPG, METTL9, ENSG00000258017, TTC9, GLS, AC016876.3, MT-CO1, CHAD, MCRS1, CARD19, FAM43A,
PPM1L, RASGEF1C, TNFSF4, ARHGAP11B-DT, ENSG00000262633, KCNAB3, AC005845.1, TMEM14A, XPO4, RUNX2, NRBP1, ZNF236-DT, SAMD10, SRGAP2, PYROXD2, SYPL2, RHPN1-AS1, RNF5, RNU12, ENSG00000234076, VASH2, LBHD1, SERINC2, THOC5, ENSG00000272931,
AC023794.6, ENSG00000229101, PPFIBP2, CREBRF, AL022724.2, ENSG00000279939, MAP2K5-DT, DHRS1, ENSG00000259685, MIR298, NKTR, TBC1D22B, ABCF3, PMAIP1, DEPTOR, LINC00853, CCDC127, AL449266.1, FAM13B, TCEANC2, BZW1-AS1, ENSG00000206828, RMDN1, ZNF230-DT, MICALL2,
LRRC8B, ATP6V1C1, CIB1, SZRD1, AC004825.2, TTC19, NPEPPSP1, PCGF3-AS2, VWA8-AS1, TRMU, NRIP1, AC011498.1, GPR180, RNF145, HM13, ATP6V0D1-DT, TRIM37, AGBL3, A1BG, CPM, ENSG00000272384, NOP58, ACVR2B, AC098614.1, ENSG00000263620,
GLOD4, ARID5B, TLE3, LYSMD4, PUF60, CDC25A, CDCA7L, KLC1, LCN2, RUNDC3A, LOC101928450, NCK1-DT, MED23, RNF152, ARHGEF1, NOP53, PDXDC2P, BUD23, AKAP8L, OSCAR, ABHD11, ASXL1, RNF19A, RAD51AP2, ENSG00000258989,
RNPEPL1, TWF1, ENSG00000235763, TP53TG1, MAVS, HNRNPUL1, ZNF852, RBM22, ACAD9, NFYA, PRPF18, WARS2-AS1, UQCRC2, SYT14, AC051649.1, AL445307.1, HDGFL2, S100A12, ZNF485, FRMD4A, ENSG00000248458, C11orf91, TASOR, UBE2Q1, LINC00922,
AC243585.2, ABCD4, ANKRD11-AS2, SLC25A10, FAM151B-DT, PELI1, AP000911.1, RPSAP36, NRSN2, ZNF488, DNER, MTPAP, TBP, WNT2B, SMO, HGSNAT, ANKRD29, KPTN, AL109976.1, FASTK, DDX51, PPARD, DST, CHCHD10, HEXIM2,
WRAP53, SEC61G-DT, ZBTB38, EBF3, TMEM120A, AC017083.1, ZNF232, IER3IP1, ENSG00000268750, GPC2, PRR16, DUSP28, ENSG00000145979, LINC02098, FNDC3A, TRGV9, PSMD5, CREBZF, CKS1B, RANBP3, SNORC, FH, TENT4B, FBXW5, TBC1D8B,
ACLY, PNPO, TFEB, LINC01902, PSMA2, SOAT1, RCC1, RER1, ENSG00000280440, RHPN2, ENSG00000244513, RNVU1-6, AC022364.1, INVS, ENSG00000243024, HSCB, ASCC3, AC092611.2, CS, PGGHG, EML6, RNASEK, SUCLG2, NTPCR, BTBD6,
PI4K2B, FAM174B, MEF2C, PLK4, ENSG00000257921, KIAA0319, C6orf52, PPP1R35, ENSG00000259347, ENSG00000270607, RBM43, TBX6, AL592146.1, CCT6A, PRRT1, KPNA3, ENC1, FAM174A, FECH, RBM3, BLOC1S3, NDUFV1-DT, LINC02104, EIF4G3, TAB2,
OSGIN1, IDH3A, C11orf68, SGSM3, EMSY, MMP11, GRK5, MISP3, GTSE1-DT, ANGPTL6, MIR933, CA5BP1, CORO1C, ABCC12, ITPKA, ENSG00000267395, GRIK1-AS3, MIR4715, ENSG00000251537, PTGDS, PLAGL1, GAN, RECK, SPOP, ENSG00000256083,
AC092807.2, AC092140.1, TRIM23, PDGFA, CCT7, TSEN54, TMEM63A, KPNA6, NCOA3, ENSG00000240216, ECPAS, KIAA0232, FAM53B-AS1, ZNF217, BNC2, ENSG00000175779, PTDSS1, ODAD3, ASB8, RMDN3, MAP2K7, RPL10, DIPK2A, ENSG00000279422, ENSG00000158169,
IMPA2, MYO1D, USP3-AS1, AL122125.1, ENSG00000267858, ANXA2R, FASTKD5, AGRN, TTC7B-AS1, MEX3A, EIF2A, HYCC2, ENSG00000278050, FBXL22, CD44-DT, RPL30, YIPF2, MAST2, HPS1, TEDC1, PARM1, HSPE1, AC092944.1, HSPA1L, PPIL2,
GNRHR2, HPS6, SAV1, FBXL20, VTA1, MIR4669, CDC25B, MOGS, PLBD2, ENSG00000279742, ITGB3BP, HMGN3, DOLPP1, LINC02288, TRIM3, ITGA6, FLAD1, ENSG00000228814, ENSG00000279407, RIT1, LOC101927608, ENSG00000231747, RIC8B, BRCC3, ENSG00000266933,
BOP1, TTC12, MT-ND4L, CFAP43, DIP2C, RANBP3-DT, SCRN1, RRAD, TMEM175, CDC16, RDM1, LENG1, ACYP1, LEPROT, VPS53, TNRC6C-AS1, ENSG00000259375, CFDP1, ENSG00000255139, OFD1, ADPGK, DEAF1, DYNC2I1, NSUN3, ENTPD2,
SH3D19, RPS17, AK6, TEAD2, TM7SF2, MDFIC, MRPL55, EPN2, UBA7, ENSG00000230555, CALD1, NEK1, ETV4, ANKRD13A, DYSF, ENSG00000224157, OSGEPL1, MT-TN, UBE2E1, UBQLN2, POLR2B, AMPD2, ENSG00000232098, MIR4674, ANXA11,
AC018607.1, RPF2, PDCD2, C12orf76, ZNF273, MAPKAP1, TRCR1, CLU, EEF1A1, C16orf95-DT, AL138895.1, MIF, DNAJB5-DT, ENTPD6, NRARP, UEVLD, TBC1D13, AL161716.1, ZNF321P, RELA, GREB1, ZNF48, ENSG00000254450, PUM2, SLC9A7P1,
MAGED2, MAGI3, AP3D1, SMAGP, VAMP2, GMFB, PLEKHG7, TYK2, NME2, TAGAP-AS1, MIR4470, CDC37L1, AC108751.4, RNU6-951P, SLC66A1LP, MTFR1L, RERE, FAM169BP, UBAP2L, CREM, LLPH, ELK3, H4C4, KLHL36, NAA50,
RDH11, ABTB1, LINC01093, DERL3, SLC38A4, DECR2, WDR3, LOC101927822, FAXDC2, VPS28, PIGS, BFSP1, AL513211.1, IBA57-DT, CSK, ENSG00000261459, TEX2, MAMSTR, ITCH, BMS1P4, ENSG00000258465, ZYX, B3GNT5, TCEANC, LINC02614,
USP53, POLD1, NOL6, MIR548H1, NSD2, MYOM2, PRMT3, TRAPPC1, CHEK2, TRIO, ESPNL, GPBP1, ENSG00000235408, TRAPPC14, LEFTY1, HS3ST1, DOT1L, NOP2, ROBO4, ENSG00000272502, CLTC, PALB2, SCRIB, FERRY3, CTSH,
NECAP2, RN7SL556P, AMBRA1, LOC105370777, ECM2, SSC4D, ENSG00000250815, PGM2, CRISPLD2, XPOT, CFH, NUMA1, PDE4DIP, DYNLRB2, AC008522.1, APLP1, ARL6IP5, LINC01426, TLR4, AC092687.2, SUPT3H, RAPGEF1, MT-TQ, CBLB, KMT2E,
ENSG00000178882, AP001432.1, GALNT18, KHSRP, TICAM1, LACC1, POP5, ZNF621, MUL1, ZSCAN2, AC073842.2, CNOT10, TANGO6, PLEKHG2, LINC01285, DSCC1, AC010913.1, ARAP3, PRR27, TRUB1, TCP10L, CCDC59, DECR1, RRAS2, NOS1AP,
TTC8, SH3BP4, LINC03013, LTO1, UNC13A, PLCD1, NBEAL2, RNF144B, RN7SKP11, ZNF790, FBXO11, LIAS, DAAM2, GPR183, LRP8, CAPN10, COPZ1, LMLN, KLHL33, GSDME, ENSG00000188002, LIMK1, SLCO5A1, FAM86GP, IRF2,
UBA1, CYGB, RNVU1-27, GBA2, SCUBE1, TTYH2, BCL2L10, ENSG00000225264, CHKB-CPT1B, XRN1, YJU2B, ME2, VPS26C, NUBP2, TRAM1, RNF187, PGRMC1, S100A4, NCOR2, PIN1, AC034102.3, EIF3B, STARD13, MT3, DDX55,
OLFM2, NUDT16L1, MAFG, TCEA2, PLEKHB2, RAI14, CT62, RN7SKP134, USP30, AC113418.1, PEF1, SCAP, ENSG00000177738, CCDC33, HDIP1, NFIC, ENSG00000257345, SPCS3-AS1, LIF-AS1, ERI1, HPCAL1, NDUFC2-KCTD14, RCBTB1, ATP6V1G1, NDUFA2,
CXorf38, ENSG00000258704, AC005288.1, RNVU1-21, PRIM2, STEAP2, ENSG00000283533, C21orf91, ENSG00000238221, HOXA4, AC067751.1, METTL21A, COPS4, SUB1, ETNK1, DDX11L10, SLC35H1, HILPDA-AS1, PLA2G12A, SDHAP2, AIDA, ENSG00000267322, LRCH1, AC133539.1, SRP68,
MARCHF10, BCL2A1, AC073957.1, ENSG00000272525, DNPEP, PRPS1, KDM7A-DT, DISP2, ENSG00000232022, AL139384.2, ENSG00000269303, PRPF38A, NTRAS, ZNF747, ZNF106, HSD11B1-AS1, SURF4, NUP50, AFF4-DT, TMEM258, RARS1, TOMM5, IRX3, IL1RAP, LOC101928295,
ERICH1, MTND5P11, TMEM165, HERPUD2, NEMP2, CD81, ERICH6-AS1, ENSG00000203363, SLC30A6-DT, SMARCAD1-DT, ACAA1, COG2, LOC102724159, PSMD4, VAMP8, ITGB4, AC087752.3, NDFIP2-AS1, LTBR, RRS1-DT, ITIH4, DDX10, CAMK1, ATP5PF, MCU,
LOC105373496, NUDT21, ENSG00000272888, UBA6-DT, ENSG00000258633, NUDT8, LINC00886, LRRC42, C1orf220, TM4SF19-AS1, RCN1, ARHGAP40, AC005381.1, NFASC, RNF130, RNF114, PHF14, CDS1, TAF13, LUC7L2, PITX1-AS1, SNRNP25, SLTM, AC078846.1, PDPR,
PNP, CLEC3B, WIPI2, DCXR-DT, ABHD15, OSGEPL1-AS1, RAB3IP-DT, TGFB1, MAPK6-DT, EPOR, FAM222B, PWWP3A, ENSG00000205361, USP21, ENSG00000257155, ATXN3, MPHOSPH8, ASXL2, CCDC87, FAM216A, TRIM38, NPDC1, ABHD14B, ENSG00000228293, PKMP3,
DYNLL1, ENSG00000276805, C1D, NR1H2, ENSG00000250770, EXOSC10, ZNF487, SLC25A44, TIMM17B, NDUFB9, AL034376.2, ZNF56P, ENSG00000246575, ZNF22-AS1, ENSG00000120341, ROCK1, MOB1A, AL451085.1, LOC124903031, RBCK1, PDCD1, C11orf98, FAM107B, AC005229.4, MSRA,
CREB3L4, ZNF343, ATP5IF1, ENSG00000258086, C6orf132, NOC4L, ZNF235, CUTA, NUDT17, LINC01444, KCNB1, C6orf47, ZKSCAN7P1, PRSS23, CUL5, SEC1P, ATP5ME, UNC93B1, CSRP2, VEGFC, MGAT5, GOLPH3, ZNF10, C12orf75-AS1, ENSG00000261553,
ENSG00000273724, PLEKHJ1, CEP290, RPL4, FUT4, SNHG12, WIPF1, PSMD6-AS1, TMEM33, RERG, APTX, CDKL3, AC003101.2, RPS10-NUDT3, ZNF134, HIVEP1, TRIM27, NUP153, NAXE, ENSG00000245694, ENSG00000267986, TMEM135, RRP12, CCDC17, SYNJ1,
DERL1, BRD9, ENSG00000264668, RASSF1-AS1, HYI, RUBCN, XPNPEP2, MAP4K4, RRN3, ENSG00000232104, ZNF28, ENSG00000278922, RN7SL357P, ZFR, TRAM2, ENSG00000226472, MTIF3, AHNAK2, PHLPP1, PPAN-P2RY11, HSPB9, ENSG00000230084, ENSG00000273084, DELEC1, LINC02609,
RPS26, MSRB3, TTC4, SPIN4, PDE4A, DTD1, ING2-DT, OAZ3, ERMN, NAGA, PARD6B, IGFLR1, GCN1, MEGF10, ALPK2, FAM156A, LOC101929270, SNORD101, ZNF559-ZNF177, BCL2L13, STIP1, MIR1288, AC022007.1, ENSG00000263307, MTCO3P12,
RPS25, PLS3, HYKK, TTLL12, MYO15B, ENSG00000213197, ENSG00000162840, ENSG00000221031, ENSG00000271980, PLD3, ENSG00000279925, EEIG2, CNN3, TUBGCP3, TERF2, CLUH, HNRNPDL, ENDOU, PTRH2, TMED4, PEX14, TYMS, STRC, EFNA3, CLCN7
